Organism: Homo sapiens
Source: miEAA, NPInter mature

microRNAs (5):
hsa-miR-183-3p, hsa-miR-554, hsa-miR-521, hsa-miR-608, hsa-miR-3163

microRNA set: DDA1
